PAB1
Saccharomyces cerevisiae, YeastEnrichr library PPI Hubs BioGRID 2018

Set type: interaction partners of the named gene

Genes (217):
YHC1, YLR419W, RLP7, NAB3, NBP1, SAM50, YGR054W, PRP8, BUD31, HSP82, BRE5, IXR1, PMP1, STE11, RPB3, PRK1, CUS1, CWC2, ESA1, NUG1, HCA4, SUS1, LSM1, LSM4, MIS1,
YIL055C, CBP2, RPS4B, ENP2, CDC33, YCF1, MLP2, IMD4, CBF5, NOC2, NSR1, SSC1, MPP6, PAN3, DBP5, HTA2, SLS1, DED1, NUP100, NUP57, SPT5, GAR1, SSD1, VID24, CRM1,
DCP2, LHP1, PUF2, RIE1, FIN1, TIF4632, NRD1, MNP1, NPR3, YRA1, KRI1, TOR1, MSS116, PUB1, ARX1, NUP2, RPF2, TIF35, YEF3, MMS22, GSP1, ORC1, VAM7, HEK2, NUP116,
DHH1, PRP40, RAI1, SXM1, SMB1, PXA2, PSG1, PHO4, PRP6, TIF4631, GIS2, LUC7, MSH1, MTR4, LSM12, UBC, NAM7, MUD1, ATG19, ORC2, KOG1, PRT1, TPA1, CBC2, TOM71,
PRP21, BRR2, UBP3, GPI8, MAK21, UBX2, SRO9, UTP20, BFR1, PUF3, PAT1, TOM1, RPA190, HRB1, RPL25, RPG1, SIM1, BUD20, NUP49, CBK1, HOT1, SCP160, NAM8, TMA46, SKI3,
SBP1, NPL3, NUP1, NOC3, DCP1, PUS7, ARF1, PBP2, DPB2, SCD6, PAN2, SGN1, GBP2, POP2, CDC28, STO1, SNP1, URB1, LEA1, CEF1, SPB1, CYC8, PAB1, TEF1, PBP4,
PBP1, SNF2, BRX1, RRP5, NOP4, RPT5, RRP12, KEL3, NAB6, SSA1, VID28, PAP1, TAF6, NUP42, SLF1, YOP1, AEP2, KRR1, MUD2, NAB2, DPB4, MPD1, MEX67, NUP60, CWH41,
ORC5, NHP2, NOP6, MSL5, XRN1, VTS1, TIF34, SWP1, CLU1, TCB2, BOI1, RIX1, DSN1, NOP58, IMD3, TIF6, RNA15, MDY2, SEN1, PKC1, NYV1, JHD2, VBA5, THO2, PRP43,
YMD8, NGG1, SSB1, SSB2, CCR4, SUP35, LSM2, RRI2, RPN11, PIC2, VTC2, ALB1, TPK2, RSE1, SUP45, APM1, GAL4
